Organism: Sus scrofa
Source: Gene Ontology annotations
Aspect: molecular function
Evidence codes: IEA electronic annotation

Genes annotated directly (2):
- TAS1R2: contributes to, IEA
- TAS1R3: contributes to, IEA

Further genes annotated to more specific terms (16):
A0A5G2QX37, A0A5G2RA33, F1SSN1, LOC100154902, PKD2L1, TAS2R1, TAS2R10, TAS2R16, TAS2R3, TAS2R39, TAS2R4, TAS2R40, TAS2R41, TAS2R60, TAS2R7, TAS2R9

GO term: taste receptor activity
Combining with soluble compounds to initiate a change in cell activity. These receptors are responsible for the sense of taste.
Identifier: GO:0008527
Synonyms: gustatory receptor
Parent terms: is a transmembrane signaling receptor activity
Child terms with annotated genes: bitter taste receptor activity (15); sour taste receptor activity (1); sweet taste receptor activity (2)
